GO term: Golgi stack
Species: Macaca mulatta
Database: Gene Ontology annotations
Description: The set of thin, flattened membrane-bounded compartments, called cisternae, that form the central portion of the Golgi complex. The stack usually comprises cis, medial, and trans cisternae; the cis- and trans-Golgi networks are not considered part of the stack.
Identifier: GO:0005795
Synonyms: Golgi cisternae
Parent terms: is a Golgi apparatus subcompartment
Child terms with annotated genes: Golgi cisterna (84)
Aspect: cellular component
Evidence codes: IBA biological aspect of ancestor; IEA electronic annotation

Genes annotated directly: is active in, IBA | located in, IEA (4):
- AKAP9 (A-kinase anchoring protein 9)
- MARCHF4 (membrane associated ring-CH-type finger 4)
- MARCHF9 (membrane associated ring-CH-type finger 9)
- MGAT4D (MGAT4 family member D)

Genes annotated directly: located in, IEA (21):
- SULF2 (sulfatase 2)
- VCPIP1 (valosin containing protein interacting protein 1)
- CLN3 (CLN3 lysosomal/endosomal transmembrane protein, battenin)
- LPCAT2 (lysophosphatidylcholine acyltransferase 2)
- F7HJH1
- MGAT2 (alpha-1,6-mannosyl-glycoprotein 2-beta-N-acetylglucosaminyltransferase)
- RAB34 (RAB34, member RAS oncogene family)
- NSFL1C (NSFL1 cofactor)
- LYPLA2 (lysophospholipase 2)
- ARAP1 (ArfGAP with RhoGAP domain, ankyrin repeat and PH domain 1)
- MBTPS1 (membrane bound transcription factor peptidase, site 1)
- PLK3 (polo like kinase 3)
- GALNT2 (polypeptide N-acetylgalactosaminyltransferase 2)
- TMBIM4 (transmembrane BAX inhibitor motif containing 4)
- SULF1 (sulfatase 1)
- VRK1 (VRK serine/threonine kinase 1)
- DNMBP (dynamin binding protein)
- ZFYVE1 (zinc finger FYVE-type containing 1)
- RAB27B (RAB27B, member RAS oncogene family)
- TRAPPC4 (trafficking protein particle complex subunit 4)
- COG2 (component of oligomeric golgi complex 2)

Genes annotated directly: is active in, IBA (5):
USO1, MGAT4A, MGAT4B, NSF, GOLGA7

Further genes annotated to more specific terms (82):
- A0A5F7ZAX7
- A0A5F7ZJX0
- A0A5F7ZUL7
- ATP2C1 (ATPase secretory pathway Ca2+ transporting 1)
- B3GALT6 (beta-1,3-galactosyltransferase 6)
- B4GALNT3 (beta-1,4-N-acetyl-galactosaminyltransferase 3)
- B4GALNT4 (beta-1,4-N-acetyl-galactosaminyltransferase 4)
- B4GALT1 (beta-1,4-galactosyltransferase 1)
- B4GALT2 (beta-1,4-galactosyltransferase 2)
- B4GALT3 (beta-1,4-galactosyltransferase 3)
- B4GALT4 (beta-1,4-galactosyltransferase 4)
- B4GALT5 (beta-1,4-galactosyltransferase 5)
- B4GALT6 (beta-1,4-galactosyltransferase 6)
- B4GALT7 (beta-1,4-galactosyltransferase 7)
- CHPF (chondroitin polymerizing factor)
- CHPF2 (chondroitin polymerizing factor 2)
- CHSY1 (chondroitin sulfate synthase 1)
- CHSY3 (chondroitin sulfate synthase 3)
- CSGALNACT1 (chondroitin sulfate N-acetylgalactosaminyltransferase 1)
- CSGALNACT2 (chondroitin sulfate N-acetylgalactosaminyltransferase 2)
- F7GDU5
- FUT1 (fucosyltransferase 1)
- FUT7 (fucosyltransferase 7)
- FUT8 (fucosyltransferase 8)
- FUT9 (fucosyltransferase 9)
- GAL3ST3 (galactose-3-O-sulfotransferase 3)
- GAL3ST4 (galactose-3-O-sulfotransferase 4)
- GALNT1 (polypeptide N-acetylgalactosaminyltransferase 1)
- GBF1 (golgi brefeldin A resistant guanine nucleotide exchange factor 1)
- GCNT1 (glucosaminyl (N-acetyl) transferase 1)
- GOLGA2 (golgin A2)
- GOLGA5 (golgin A5)
- GOLPH3 (golgi phosphoprotein 3)
- GOLPH3L (golgi phosphoprotein 3 like)
- GOSR1 (golgi SNAP receptor complex member 1)
- HACE1 (HECT domain and ankyrin repeat containing E3 ubiquitin protein ligase 1)
- HID1 (HID1 domain containing)
- HSPE1 (heat shock protein family E (Hsp10) member 1)
- INPP5E (inositol polyphosphate-5-phosphatase E)
- LOC100427840 (golgin subfamily A member 6C)
- LOC100430266 (golgin subfamily A member 8J)
- LOC114679463 (golgin subfamily A member 6C-like)
- LOC695266
- LOC698672 (golgin subfamily A member 8C)
- LOC706794 (golgin subfamily A member 6C-like)
- LOC707197 (golgin subfamily A member 6C)
- LOC713596 (golgin subfamily A member 6C)
- LOC715898 (golgin subfamily A member 6C)
- LOC716687 (golgin subfamily A member 6C)
- LOC720574 (golgin subfamily A member 8B-like)
- LOC722582
- LOC722977 (golgin subfamily A member 8M)
- LYSET (lysosomal enzyme trafficking factor)
- MAN2A1 (mannosidase alpha class 2A member 1)
- MOB4 (MOB family member 4, phocein)
- NECAB3 (N-terminal EF-hand calcium binding protein 3)
- NSG1 (neuronal vesicle trafficking associated 1)
- PSENEN (presenilin enhancer, gamma-secretase subunit)
- RAB21 (RAB21, member RAS oncogene family)
- RAB30 (RAB30, member RAS oncogene family)
- SAR1A (secretion associated Ras related GTPase 1A)
- SAR1B (secretion associated Ras related GTPase 1B)
- SCFD1 (sec1 family domain containing 1)
- SGMS1 (sphingomyelin synthase 1)
- SLC30A5 (solute carrier family 30 member 5)
- SLC30A7 (solute carrier family 30 member 7)
- SMPD3 (sphingomyelin phosphodiesterase 3)
- SORL1 (sortilin related receptor 1)
- SORT1 (sortilin 1)
- ST3GAL1 (ST3 beta-galactoside alpha-2,3-sialyltransferase 1)
- ST3GAL2 (ST3 beta-galactoside alpha-2,3-sialyltransferase 2)
- ST3GAL3 (ST3 beta-galactoside alpha-2,3-sialyltransferase 3)
- ST3GAL4 (ST3 beta-galactoside alpha-2,3-sialyltransferase 4)
- ST6GAL1 (ST6 beta-galactoside alpha-2,6-sialyltransferase 1)
- ST6GAL2 (ST6 beta-galactoside alpha-2,6-sialyltransferase 2)
- STX16 (syntaxin 16)
- TMEM115 (transmembrane protein 115)
- TMEM59 (transmembrane protein 59)
- TMEM87A (transmembrane protein 87A)
- UXS1 (UDP-glucuronate decarboxylase 1)
- YIPF2 (Yip1 domain family member 2)
- YIPF6 (Yip1 domain family member 6)
